Educational Status
Homo sapiens, Enrichr library PhenGenI Association 2021

Set type: genes mapped to variants associated with a trait
Resource: https://www.ncbi.nlm.nih.gov/gap/phegeni

Genes (25):
- A1CF (APOBEC1 complementation factor)
- AKAP8P1 (A-kinase anchoring protein 8 pseudogene 1)
- ASAH2B (N-acylsphingosine amidohydrolase 2B)
- CDH13 (cadherin 13)
- CORO2A (coronin 2A)
- FTMT (ferritin mitochondrial)
- HSP90AB2P (heat shock protein 90 alpha family class B member 2, pseudogene)
- JKAMPP1 (JNK1/MAPK8-associated membrane protein pseudogene 1)
- KSR2 (kinase suppressor of ras 2)
- LINC00397 (long independently transcribed non-coding RNA 397)
- LINC00588 (long independently transcribed non-coding RNA 588)
- LOC101927009
- MBIP (MAP3K12 binding inhibitory protein 1)
- PGGT1BP1 (protein geranylgeranyltransferase type I subunit beta pseudogene 1)
- PTCSC3 (papillary thyroid carcinoma susceptibility candidate 3)
- RNA5SP156 (RNA, 5S ribosomal pseudogene 156)
- RNA5SP266 (RNA, 5S ribosomal pseudogene 266)
- RNA5SP279 (RNA, 5S ribosomal pseudogene 279)
- RNA5SP404 (RNA, 5S ribosomal pseudogene 404)
- RPL21P119 (ribosomal protein L21 pseudogene 119)
- RSL24D1P10 (ribosomal L24 domain containing 1 pseudogene 10)
- SCHLAP1 (SWI/SNF complex antagonist associated with prostate cancer 1)
- SMARCA2 (SWI/SNF related BAF chromatin remodeling complex subunit ATPase 2)
- TET1P1 (tet methylcytosine dioxygenase 1 pseudogene 1)
- TVP23A (trans-golgi network vesicle protein 23 homolog A)
